feo (fascetto)
Drosophila melanogaster, ChIP-Atlas target genes

Method: ChIP-seq peaks within 1 kb of the transcription start site, averaged over public experiments; at most 1,000 genes are listed

Genes ranked by mean peak score (1000):
Vsx2, trh, TER94, oc, grn, cad, opa, caup, C15, Awh, tey, H15, Doc1, Poxn, Dfd, unc-4, Der-1, exex, so, unpg, rib, L, Sp1, cnc, lbl,
Sox21b, CG33453, sr, H2.0, CG13996, Gsc, tup, gcm, vvl, SoxN, otp, ems, fkh, Doc2, ap, vg, gsb-n, Optix, bi, nub, lab, slp1, Vsx1, Doc3, eyg,
ss, zfh1, mid, sob, srp, abd-A, noc, pb, wg, ey, fd96Cb, B-H2, Dr, sens-2, lbe, Abd-B, Ptx1, Scr, Dll, gsb, lz, c11.1, esg, ato, pnr,
bab2, knrl, btd, Lim1, toy, prd, dco, D, dachs, fd102C, Poxm, gcm2, inv, CG13891, elB, en, scro, kn, Ets21C, retn, odd, CG32532, danr, eya, pdm2, ara,
Su(z)2, byn, mab-21, l(3)L1231, CG3505, hh, CG4766, svp, bs, dysf, KP78b, KP78a, dve, Sox102F, dac, tin, B-H1, CG42741, Rubicon, E5, disco-r, al, eg, Ir48b, Lmx1a,
Wnt6, salm, ind, Bx, gl, Ser, upd1, hth, CG11085, mirr, ben, sim, disco, OdsH, dsx, ph-d, GATAe, CG11145, kni, peb, mael, bap, His3:CG33866, His3:CG33863, His3:CG33860,
His3:CG33857, His3:CG33854, His3:CG33851, His3:CG33848, His3:CG33845, His3:CG33842, His3:CG33839, His3:CG33836, His3:CG33833, His3:CG33815, His3:CG33812, His3:CG33809, His3:CG33806, His3:CG33803, His3:CG31613, D2hgdh, slp2, ro, T48, His3:CG33830, His3:CG33827, His3:CG33824, His3:CG33821, His3:CG33818, zfh2,
ORY, His4:CG33909, His4:CG33905, His4:CG33903, His4:CG33901, His4:CG33889, His4:CG33887, His4:CG33885, His4:CG33883, His4:CG31611, TfAP-2, eve, Psc, drm, SpdS, Calr, His1:CG33813, His1:CG31617, His2B:CG33904, His2B:CG33898, His2B:CG33896, His2B:CG33894, His2B:CG33892, His2B:CG33890, Sox15,
fd96Ca, His2B:CG33868, His2A:CG33865, His2A:CG33862, His2A:CG33850, His2A:CG33847, His2A:CG33844, His2A:CG33841, His2A:CG33838, His2A:CG33835, His2A:CG33832, His2A:CG33808, klu, His2B:CG33876, His2B:CG33874, His2B:CG33872, sv, Kr, His2B:CG33910, His2B:CG33908, His2B:CG33906, His2B:CG33902, His2B:CG33900, His2B:CG33888, His2B:CG33886,
His2B:CG33884, His2B:CG33882, His2B:CG33880, His2B:CG33878, His2B:CG33870, CG15629, croc, Rx, dmrt99B, vnd, Hsp70Ba, Hmx, ush, tal-AA, tal-3A, tal-2A, tal-1A, CG11444, Ste:CG33246, CG4374, Ste:CG33239, sens, dar1, Edg84A, Ste:CG33245,
Ste:CG33244, dpp, obst-A, toe, ec, ci, Mur89F, Drgx, jing, His1:CG33864, His1:CG33849, His1:CG33846, His1:CG33843, His1:CG33840, His1:CG33837, IP3K1, rn, twi, Ste:CG33237, HGTX, Ste:CG33247, CG8160, CG11629, Obp99c, tio,
wor, tsh, salr, His1:CG33804, His1:CG33852, His1:CG33807, Ste:CG33238, His1:CG33801, Ste:CG33243, lncRNA:CR46499, org-1, CG42673, ct, CG5888, pnt, Hers, hkb, Six4, CG11899, bin, CG43335, hbn, Hsp70Bb, His1:CG33831, His1:CG33828,
His1:CG33825, His1:CG33822, His1:CG33819, His1:CG33816, His1:CG33810, l(3)neo38, Ste:CG33242, Ste:CG33241, grh, AhcyL2, for, His2A:CG33859, His2A:CG33856, His2A:CG33853, erm, corto, Tom, upd2, rho, Cad99C, run, Ntan1, dan, Pepck1, CG45087,
His4:CG33881, His4:CG33879, His4:CG33877, His4:CG33869, br, CG8635, fz4, wnd, sbb, CG3650, CG15269, CG31612, Btk, Mdr49, CG5225, His4:CG33899, His4:CG33897, His4:CG33895, His4:CG33893, His4:CG33891, ph-p, pros, CG45045, Hsp70Ab, Hsp70Aa,
CG32512, fax, mamo, Fer1, SMC1, Hsp68, CG9016, Mst84B, CG8249, Ubx, rpr, cpo, apt, CG44774, hry, key, alphaTub84B, Tailor, sgl, hts, Xrp1, CalpA, nerfin-2, Snx27, His4:CG33907,
Hand, CG33298, dsf, gt, CG4036, puc, slou, fng, His2A:CG33829, His2A:CG33826, His2A:CG33823, His2A:CG33820, His2A:CG33817, His2A:CG33814, His2A:CG31618, Ets65A, tara, CG14434, Drat, l(2)k09913, ham, CG33229, ths, Ir48c, CG32795,
CG15357, Oat, nuf, emc, CtBP, ed, Ste12DOR, Gr10b, Dys, Ste:CG33240, Antp, Fie, chinmo, Asator, SteXh:CG42398, Svil, l(2)41Ab, dpy, Pex7, CG13305, tkv, NAT1, ssp3, CycT, CG43291,
CG15059, mRpL30, HLH4C, CG3164, Cph, ctp, Pp2C1, Pde8, Maf1, Ssl1, Chro, PKD, CG14692, Kdm2, E(spl)m3-HLH, bbg, sqz, chn, obst-B, ttk, ptc, ds, ogre, rtv, Dlic,
Nrg, Dscam1, ctrip, Cyp28d1, TTLL4B, Act5C, ref(2)P, Sptr, Lk6, kek4, Mob2, ITP, CG13287, trn, CG42747, betaTub60D, modSP, CG8306, His1:CG33861, His1:CG33858, His1:CG33855, bsh, Rh5, CG2875, AstA-R1,
CG14657, tutl, Cdep, Rip11, Nup35, spi, Uch-L5R, 18w, hb, spirit, MFS3, CG12065, CG5273, tj, eEF1alpha1, Pdi, CG34367, robo2, CG43319, sgg, Hsc70-4, CG15822, Dok, Atg5, Ent1,
Cad87A, CG31211, Hsp67Bc, Hsp22, CG4456, CG43658, Idh, Cad86C, goe, Ncc69, hui, CG3097, pic, CG7966, RpL11, cher, Hsp83, CG14965, sd, bnl, Nost, Argk1, verm, CG32816, CG12206,
pxb, Cad96Ca, CG13654, miple2, GstO3, CG43759, CG31496, Shrm, CG17896, CG17778, COX7AL2, CG18810, Galphaq, CG45086, pkaap, crp, CG14223, Fer2LCH, Fer1HCH, pdm3, gem, CG43980, CG46385, CG9896, shot,
CG40160, kmr, spg, Apc, CG32812, mod(mdg4), Egfr, CG30289, Spx, Ref2, Rbcn-3A, Gmppb, corn, RpLP1, CG8620, CG13690, SKIP, Imp, CG31121, CG11069, mam, CanA-14F, CG13014, BTBD9, Atg8a,
mthl14, E(bx), CG42788, Vha55, Snx3, cindr, Traf4, RpL6, GlcAT-S, RhoGAPp190, Coop, yps, scramb1, imd, Dp1, sgll, CG2993, pcs, caps, CG43736, Map205, GstS1, CG12986, blot, kay,
EcR, Fas1, Cep135, Ccdc114, PAN3, CG32486, Pfrx, CG8468, Tlk, Rala, Kr-h1, bun, Parp1, CG1142, Pcl, Hsf, ome, RpL26, CG3902, spen, dUTPase, CG13300, Art8, ft, CG3788,
smash, CG32772, E2f1, Txl, CG10576, stan, osp, brp, lin-28, Hsc70-3, Lpin, CG3009, RpL37-1, PH4alphaEFB, CG43711, dbr, PMCA, E(Pc), Cam, osa, CG3626, Mnr, RpL30, GstT4, CG12581,
Ccz1, CG7675, repo, aqz, Fili, fs(1)h, Lim3, PGRP-LE, Bcat, CG31038, gish, CG30089, klar, Socs36E, CG17681, slgA, RpS4, CG17672, Nplp1, CG9171, trol, Toll-7, ND-ASHI, Fum1, Cyp28d2,
CG9691, pyd, mts, Rack1, ImpL2, CG46460, Tsp, CG31688, Pepck2, CG12481, CG10348, Rtca, CG4199, Not1, Clic, Nt5c, COX7A, Arl2, cwo, CG31279, Fntb, hdly, dhd, TrxT, Sf3b3,
CG42553, CG4198, CG34324, nolo, fw, GstD1, Cul1, CG12159, Pp1-87B, NANS, Caf1-180, Pdk1, psq, Reg-5, CG7800, l(1)G0320, fru, RpS28b, Sgt1, RasGAP1, CG13917, bowl, pain, mRpL13, CtsL1,
CG42806, CG10602, par-1, CG13506, brk, mtgo, comm, COX4, AOX4, fz, tay, Tsp42Ea, CheA56a, CG30159, CG30122, CG9812, RpS5a, Chchd2, tamo, Sec24CD, NijA, Spn, HmgZ, tfc, Prosbeta6,
Oda, CCT5, rols, CG5359, CG33774, Spred, BEAF-32, CG9630, Hr3, CG46321, Lnk, tna, esn, Wdr62, SCaMC, Pbp49, Pabp2, Meltrin, CG42516, tai, mfr, Tsp66E, tud, Samuel, Hsp67Ba,
Galphai, tefu, Pcf11, Cyp6a22, CG7702, mor, Hel89B, TP53INP, CG15019, kug, acj6, Gycalpha99B, CG7582, CG8036, Prosalpha7, HLH3B, CG1671, stv, ana, dia, Tep4, bab1, CG31869, slpr, Mhcl,
Akt, Gp150, vri, PhKgamma, SNF4Agamma, Cad74A, Iml1, E(spl)mbeta-HLH, cora, CG3556, ab, sca, Ctps, Ncoa6, PolI, Oscillin, IntS6, GstE12, Rtel1, HDAC4, GILT1, PolA1, Chc, CG15743, pdgy,
RpL40, CG3702, His2B:CG17949, tacc, smp-30, shg, jvl, cpa, CG2003, Hr51, Prp4k, CG42714, CG13299, BG642312, rut, LpR2, kuk, Zasp52, Fim, Ae2, CG14712, mura, RnpS1, E(spl)m7-HLH, CG17754,
Zip99C, Rm62, CG34133, loco, l(2)gl, kuz, FER, Cyp1, B4, CG44325, CG14478, sty, mtd, sick, RpL7-like, JhI-21, Inx2, CG7341, CG34164, CG32195, CG12075, Keap1, yuri, Fkbp14, su(sable),
CG11791, smg, CG5087, CG42663, Sgs3, CG2162, emp, bves, pll, pk, TfIIA-L, Ten-m, CG12828, Trx2, CG12885, NFAT, Ufl1, PyK, Polr3F, CG1943, pico, mRpS21, Nup205, Droj2, Coq5,
kkv, CG1172, CG10324, CCT3, wda, Msp300, Pex11c, fdl, LRP1, GstD2, CG14757, sqd, SmB, Sesn, KdelR, CG46429, Ziz, Qtzl, CG6398, CG18789, fj, Snoo, CG7231, sns, Ugt36D1,
CG34347, chic, SREBP, Gyc76C, CG7878, CG42637, bru2, Eip78C, CG14270, CG13692, CG11885, CG10803, Atpalpha, Dsp1, atos, CG17786, MetRS, CG4928, CG15084, Fpps, CG7745, serp, CG8155, Arf6, HnRNP-K,
CkIalpha, Xe7, CG31698, CG15404, Atg17, CG15696, sas, CG9003, put, mthl9, Ten-a, Bicra, CG6959, CG6424, CG5687, CG46315, CG11438, Klp31E, CG5355, CG13676, SmD1, Ptp69D, Moe, crb, Naprt,
CG5715, grp, Pep, snRNP-U1-70K, bor, asun, lbk, Polr1H, Nup153, CG9784, CG10731, Diap1, CG4496, CG3520, nebu, unc-5, shn, jigr1, U2af38, Stip1, PNUTS, Fbxl7, Eph, Crtc
